GO term: inositol-1,4,5-trisphosphate 5-phosphatase activity
Species: Rattus norvegicus
Database: Gene Ontology annotations
Description: Catalysis of the reaction: 1D-myo-inositol 1,4,5-trisphosphate + H2O = 1D-myo-inositol 1,4-bisphosphate + phosphate.
Identifier: GO:0052658
Parent terms: is a inositol-polyphosphate 5-phosphatase activity
Aspect: molecular function
Evidence codes: EXP inferred from experiment; IBA biological aspect of ancestor; IDA direct assay; IEA electronic annotation; ISO sequence orthology; ISS sequence or structural similarity

Genes annotated directly (9):
- Inpp5j (inositol polyphosphate-5-phosphatase J): enables, IEA
- Ocrl (OCRL, inositol polyphosphate-5-phosphatase): enables, ISS; IEA; ISO
- Inpp5a (inositol polyphosphate-5-phosphatase A): enables, EXP PMID:8626616; IEA; ISO
- Inpp5e (inositol polyphosphate-5-phosphatase E): enables, IEA
- Inpp5k (inositol polyphosphate-5-phosphatase K): enables, IEA; ISO
- Inpp5d (inositol polyphosphate-5-phosphatase D): enables, IEA
- Inpp5b (inositol polyphosphate-5-phosphatase B): enables, IBA; IEA; ISO
- Synj1 (synaptojanin 1): enables, IDA PMID:8552192; IBA; IEA; ISO
- Synj2 (synaptojanin 2): enables, IDA PMID:9388224; IBA; IEA
